Inactive tyrosine-protein kinase 7 (PTK7)
Therapeutic Target Database, clinical trial target

Gene: PTK7
Synonyms: Tyrosine-protein kinase-like 7; Pseudo tyrosine kinase receptor 7; Protein-tyrosine kinase 7; Colon carcinoma kinase 4; CCK-4
Class: Protein kinase superfamily. Tyr protein kinase family. Insulin receptor subfamily
Function: Inactive tyrosine kinase involved in Wnt signaling pathway. Component of both the non-canonical (also known as the Wnt/planar cell polarity signaling) and the canonical Wnt signaling pathway. Functions in cell adhesion, cell migration, cell polarity, proliferation, actin cytoskeleton reorganization and apoptosis. Has a role in embryogenesis, epithelial tissue organization and angiogenesis.

Drugs by highest clinical status
Phase 1: PF-06647020 (inhibitor)
